Compound: PD187000
Species: Homo sapiens
Database: Probes & Drugs

Targets (4):
- CTSS (cathepsin S): biochemical pActivity 6.86
- CTSK (cathepsin K): biochemical pActivity 7.46
- CTSB (cathepsin B): biochemical pActivity 4.5
- CTSL (cathepsin L): biochemical pActivity 5.55
